Organism: Homo sapiens
Source: miEAA, miRWalk GO mature

microRNAs (338):
hsa-let-7a-5p, hsa-let-7b, hsa-let-7b-5p, hsa-let-7c, hsa-let-7c-3p, hsa-let-7c-5p, hsa-let-7d, hsa-let-7d-5p, hsa-let-7e, hsa-let-7e-5p, hsa-let-7f-5p, hsa-let-7g-5p, hsa-let-7i, hsa-let-7i-5p, hsa-miR-1-3p, hsa-miR-100-5p, hsa-miR-101-3p, hsa-miR-101-5p, hsa-miR-103a-3p, hsa-miR-106a-5p, hsa-miR-106b-3p, hsa-miR-106b-5p, hsa-miR-107, hsa-miR-10a-3p, hsa-miR-10a-5p,
hsa-miR-10b-5p, hsa-miR-1180-3p, hsa-miR-122-5p, hsa-miR-1225-5p, hsa-miR-1226-3p, hsa-miR-1226-5p, hsa-miR-1227-3p, hsa-miR-1229-3p, hsa-miR-124-3p, hsa-miR-125a-3p, hsa-miR-125a-5p, hsa-miR-125b-5p, hsa-miR-126-3p, hsa-miR-1260a, hsa-miR-1260b, hsa-miR-128-3p, hsa-miR-1285-3p, hsa-miR-129-2-3p, hsa-miR-129-5p, hsa-miR-1295a, hsa-miR-1296-5p, hsa-miR-1301-3p, hsa-miR-1303, hsa-miR-1307-3p, hsa-miR-130a-3p,
hsa-miR-130b-3p, hsa-miR-130b-5p, hsa-miR-132-3p, hsa-miR-133a-3p, hsa-miR-133b, hsa-miR-134-5p, hsa-miR-135a-5p, hsa-miR-135b-5p, hsa-miR-137-3p, hsa-miR-138-5p, hsa-miR-139-5p, hsa-miR-140-3p, hsa-miR-140-5p, hsa-miR-141-3p, hsa-miR-142-3p, hsa-miR-143-3p, hsa-miR-144-3p, hsa-miR-145-5p, hsa-miR-146a-5p, hsa-miR-146b-5p, hsa-miR-147a, hsa-miR-148a-3p, hsa-miR-148a-5p, hsa-miR-148b-3p, hsa-miR-149-3p,
hsa-miR-149-5p, hsa-miR-150-5p, hsa-miR-151a-3p, hsa-miR-151a-5p, hsa-miR-152-3p, hsa-miR-154-5p, hsa-miR-155-3p, hsa-miR-155-5p, hsa-miR-15a-3p, hsa-miR-15a-5p, hsa-miR-15b-5p, hsa-miR-16-5p, hsa-miR-17-3p, hsa-miR-17-5p, hsa-miR-181a-5p, hsa-miR-181b-5p, hsa-miR-181c-5p, hsa-miR-181d-5p, hsa-miR-182-3p, hsa-miR-182-5p, hsa-miR-183-5p, hsa-miR-184, hsa-miR-185-5p, hsa-mir-186, hsa-miR-186-3p,
hsa-miR-186-5p, hsa-miR-188-5p, hsa-miR-18a-3p, hsa-miR-18a-5p, hsa-miR-1909-5p, hsa-miR-191-5p, hsa-miR-1914-5p, hsa-miR-1915-5p, hsa-miR-192-5p, hsa-miR-193a-3p, hsa-miR-193b-3p, hsa-miR-194-5p, hsa-miR-195-5p, hsa-miR-196a-5p, hsa-miR-196b-5p, hsa-miR-197-3p, hsa-miR-198, hsa-miR-199a-3p, hsa-miR-199a-5p, hsa-miR-199b-5p, hsa-miR-19a-3p, hsa-miR-19b-1-5p, hsa-miR-19b-3p, hsa-miR-200a-3p, hsa-miR-200b-3p,
hsa-miR-200c-3p, hsa-miR-203a-3p, hsa-miR-204-5p, hsa-miR-205-5p, hsa-miR-206, hsa-miR-20a-3p, hsa-miR-20a-5p, hsa-miR-20b-5p, hsa-miR-21-5p, hsa-miR-210-3p, hsa-miR-214-3p, hsa-miR-215-5p, hsa-miR-216b-5p, hsa-miR-218-5p, hsa-miR-219a-5p, hsa-miR-22-3p, hsa-miR-221-3p, hsa-miR-222-3p, hsa-miR-223-3p, hsa-miR-224-5p, hsa-miR-23a-3p, hsa-miR-23b-3p, hsa-miR-24-2-5p, hsa-miR-24-3p, hsa-miR-25-3p,
hsa-miR-25-5p, hsa-miR-26a-2-3p, hsa-miR-26a-5p, hsa-miR-26b-5p, hsa-miR-27a-3p, hsa-miR-27b-3p, hsa-miR-28-5p, hsa-miR-296-3p, hsa-miR-296-5p, hsa-miR-29a-3p, hsa-miR-29b-2-5p, hsa-miR-29b-3p, hsa-miR-29c-3p, hsa-miR-301a-3p, hsa-miR-301b-3p, hsa-miR-302a-3p, hsa-miR-302b-3p, hsa-miR-302c-3p, hsa-miR-302d-3p, hsa-miR-30a-3p, hsa-miR-30a-5p, hsa-miR-30b-5p, hsa-miR-30c-1-3p, hsa-miR-30c-2-3p, hsa-miR-30c-5p,
hsa-miR-30d-3p, hsa-miR-30d-5p, hsa-miR-30e-5p, hsa-mir-31, hsa-miR-31-3p, hsa-miR-31-5p, hsa-miR-3144-3p, hsa-miR-3176, hsa-miR-3177-3p, hsa-miR-3187-3p, hsa-miR-32-5p, hsa-miR-3200-3p, hsa-miR-320a-3p, hsa-miR-320b, hsa-miR-320c, hsa-miR-324-3p, hsa-miR-324-5p, hsa-miR-326, hsa-mir-328, hsa-miR-328-3p, hsa-miR-330-3p, hsa-miR-330-5p, hsa-miR-331-3p, hsa-miR-335-5p, hsa-miR-337-3p,
hsa-miR-338-3p, hsa-miR-339-3p, hsa-miR-339-5p, hsa-miR-33a-5p, hsa-miR-33b-5p, hsa-miR-340-3p, hsa-miR-340-5p, hsa-miR-342-3p, hsa-miR-342-5p, hsa-miR-345-5p, hsa-miR-346, hsa-miR-34a-5p, hsa-miR-34b-3p, hsa-miR-34b-5p, hsa-miR-34c-5p, hsa-miR-361-3p, hsa-miR-361-5p, hsa-miR-3615, hsa-miR-365a-3p, hsa-miR-3663-3p, hsa-miR-370-3p, hsa-miR-372-3p, hsa-miR-373-3p, hsa-miR-374a-5p, hsa-miR-374b-5p,
hsa-miR-375-3p, hsa-miR-376a-3p, hsa-miR-376a-5p, hsa-miR-376b-3p, hsa-miR-376c-3p, hsa-miR-377-3p, hsa-miR-378a-3p, hsa-miR-378a-5p, hsa-miR-378c, hsa-miR-380-5p, hsa-miR-383-5p, hsa-miR-384, hsa-miR-3943, hsa-miR-412-3p, hsa-miR-421, hsa-miR-423-3p, hsa-miR-423-5p, hsa-miR-424-5p, hsa-miR-425-3p, hsa-miR-425-5p, hsa-miR-433-3p, hsa-miR-449a, hsa-miR-449b-5p, hsa-miR-450a-1-3p, hsa-miR-450a-5p,
hsa-miR-450b-5p, hsa-miR-451a, hsa-miR-454-3p, hsa-miR-455-3p, hsa-miR-455-5p, hsa-miR-483-5p, hsa-miR-484, hsa-miR-485-3p, hsa-miR-485-5p, hsa-miR-491-5p, hsa-miR-497-5p, hsa-miR-500a-3p, hsa-miR-500a-5p, hsa-miR-501-3p, hsa-miR-501-5p, hsa-miR-503-5p, hsa-miR-504-5p, hsa-miR-505-3p, hsa-miR-505-5p, hsa-miR-509-3p, hsa-miR-519a-3p, hsa-miR-519c-3p, hsa-miR-519d-3p, hsa-miR-520a-3p, hsa-miR-520b-3p,
hsa-miR-520e-3p, hsa-miR-520h, hsa-miR-532-3p, hsa-miR-532-5p, hsa-miR-542-3p, hsa-miR-542-5p, hsa-miR-548b-3p, hsa-miR-548d-3p, hsa-miR-548h-5p, hsa-miR-548j-5p, hsa-miR-550a-3p, hsa-miR-550a-5p, hsa-miR-559, hsa-miR-562, hsa-miR-584-5p, hsa-miR-589-3p, hsa-miR-590-3p, hsa-miR-590-5p, hsa-miR-598-3p, hsa-miR-605-5p, hsa-miR-608, hsa-miR-612, hsa-miR-615-3p, hsa-miR-616-5p, hsa-miR-617,
hsa-miR-618, hsa-miR-625-5p, hsa-miR-629-3p, hsa-miR-642a-5p, hsa-miR-644a, hsa-miR-652-3p, hsa-miR-663a, hsa-miR-671-5p, hsa-miR-7-5p, hsa-miR-708-5p, hsa-miR-744-5p, hsa-miR-758-3p, hsa-miR-760, hsa-miR-765, hsa-miR-766-3p, hsa-miR-769-3p, hsa-miR-769-5p, hsa-miR-874-3p, hsa-miR-877-3p, hsa-miR-877-5p, hsa-miR-885-5p, hsa-miR-887-3p, hsa-miR-9-5p, hsa-miR-92a-1-5p, hsa-miR-92a-3p,
hsa-miR-92b-3p, hsa-miR-93-3p, hsa-miR-93-5p, hsa-miR-935, hsa-miR-937-3p, hsa-miR-940, hsa-miR-941, hsa-miR-942-5p, hsa-miR-96-5p, hsa-miR-98-5p, hsa-miR-99a-5p, hsa-miR-99b-3p, hsa-miR-99b-5p

microRNA set: GO0005524 atp binding
